Organism: Homo sapiens
Source: GeneSigDB
Tissue: Liver
Study organism: Human
Platform: Custom cDNA Array
Source paper: PMID 15342387, Table11

Genes (46):
- RFC4 (replication factor C subunit 4)
- SLC38A2 (solute carrier family 38 member 2)
- SSB (small RNA binding exonuclease protection factor La)
- GRHPR (glyoxylate and hydroxypyruvate reductase)
- HNRNPM (heterogeneous nuclear ribonucleoprotein M)
- EMP2 (epithelial membrane protein 2)
- BCAM (basal cell adhesion molecule (Lutheran blood group))
- SLC25A39 (solute carrier family 25 member 39)
- ALDH1L1 (aldehyde dehydrogenase 1 family member L1)
- CYB5A (cytochrome b5 type A)
- DNASE1L3 (deoxyribonuclease 1L3)
- CD8A (CD8 subunit alpha)
- ACAA2 (acetyl-CoA acyltransferase 2)
- LONP2 (lon peptidase 2, peroxisomal)
- SELENBP1 (selenium binding protein 1)
- PRKCI (protein kinase C iota)
- IRF9 (interferon regulatory factor 9)
- PRCC (proline rich mitotic checkpoint control factor)
- ADH6 (alcohol dehydrogenase 6 (class V))
- MCRS1 (microspherule protein 1)
- ACSL6 (acyl-CoA synthetase long chain family member 6)
- ZYG11B (zyg-11 family member B, cell cycle regulator)
- ACADM (acyl-CoA dehydrogenase medium chain)
- SORD (sorbitol dehydrogenase)
- SLC44A1 (solute carrier family 44 member 1)
- USO1 (USO1 vesicle transport factor)
- ATP6V0E1 (ATPase H+ transporting V0 subunit e1)
- C8A (complement C8 alpha chain)
- ETNK2 (ethanolamine kinase 2)
- BRD4 (bromodomain containing 4)
- AHR (aryl hydrocarbon receptor)
- NUCLEOLIN (nucleolin multifunctional protein)
- SLC16A5 (solute carrier family 16 member 5)
- LEAP2 (liver enriched antimicrobial peptide 2)
- MACROH2A1 (macroH2A.1 histone)
- DET1 (DET1 partner of COP1 E3 ubiquitin ligase)
- HSD17B4 (hydroxysteroid 17-beta dehydrogenase 4)
- RPS23 (ribosomal protein S23)
- HDAC2 (histone deacetylase 2)
- WWC3 (WWC family member 3)
- ANAPC7 (anaphase promoting complex subunit 7)
- SERPINA3 (serpin family A member 3)
- RGN (regucalcin)
- SEC62 (SEC62 preprotein translocation factor)
- FADS1 (fatty acid desaturase 1)
- BHMT (betaine--homocysteine S-methyltransferase)

Signature: Liver_Breuhahn04_53genes
Table 1 List of 53 genes or expressed sequence tags that discriminate G1 from G3 HCCs (P < 0.075
